Brain_DiarraMehrpour04_53genes
Homo sapiens, GeneSigDB

Table 1a. Selected genes overexpressed in 1001 compared with MCF7 cell lines detected by cDNA microarray analysis

Tissue: Brain
Study organism: Human
Platform: Custom cDNA Array
Source paper: PMID 14744790, Table1a1

Genes (51):
GAD1, HLA-B, LAMC2, ARFGAP3, MYO10, TGFBI, SDCBP, EIF3D, DAP, PTPRE, TGFBR3, B2M, IARS1, DCTD, PLAU, NSMAF, ARHGAP29, ASAP1, CASP3, EIF2S2, TSPAN5, PLS3, PRNP, GNG12, CPNE1,
BCAR3, ETV5, PTPRM, PLAUR, IMPA1, TCEA1, ZBTB18, ENC1, NNMT, MSN, ANTXR2, NECTIN3, CTNND2, SH3BP4, ITGA3, FN1, TIMP2, ACSL5, HSD17B12, NAP1L1, EZR, HLA-C, HLA-A, DUSP6, RPL7,
FSTL1
